Organism: Homo sapiens
Source: MSigDB 2026.2.Hs, Human Phenotype Ontology

Members (27):
- PALLD (palladin, cytoskeletal associated protein)
- SMAD2 (SMAD family member 2)
- ALDH4A1 (aldehyde dehydrogenase 4 family member A1)
- KRAS (KRas proto-oncogene, GTPase)
- EIF2AK4 (eukaryotic translation initiation factor 2 alpha kinase 4)
- RABL3 (RAB, member of RAS oncogene family like 3)
- TP53 (tumor protein p53)
- NLRP3 (NLR family pyrin domain containing 3)
- TXNRD2 (thioredoxin reductase 2)
- BRCA1 (BRCA1 DNA repair associated)
- AEBP1 (AE binding protein 1)
- MRAP (melanocortin 2 receptor accessory protein)
- SMAD4 (SMAD family member 4)
- NNT (nicotinamide nucleotide transhydrogenase)
- IVNS1ABP (influenza virus NS1A binding protein)
- PSAP (prosaposin)
- TGFBR1 (transforming growth factor beta receptor 1)
- SLC13A1 (solute carrier family 13 member 1)
- TFR2 (transferrin receptor 2)
- CDKN2A (cyclin dependent kinase inhibitor 2A)
- STAR (steroidogenic acute regulatory protein)
- MC2R (melanocortin 2 receptor)
- SMAD3 (SMAD family member 3)
- PALB2 (partner and localizer of BRCA2)
- GUK1 (guanylate kinase 1)
- BRCA2 (BRCA2 DNA repair associated)
- MDM4 (MDM4 regulator of p53)

Gene set: HP_CHRONIC_FATIGUE
Chronic fatigue. Subjective feeling of tiredness characterized by a lack of energy and motivation that persists for six months or longer. [https://orcid.org/0000-0001-5208-3432]
Exact source: HP:0012432
